# Dbf4-dependent protein kinase complex

Organism: Arabidopsis thaliana
Source: Gene Ontology annotations
Aspect: cellular component
Evidence codes: IEA electronic annotation

A heterodimeric protein complex required for the activation of DNA replication origins; comprises a catalytic subunit and a regulatory subunit (in Saccharomyces, Cdc7p and Dbf4p, respectively); complexes identified in other species generally contain proteins related to the Saccharomyces proteins.

Genes annotated directly (1):
- AT4G16970 (Protein kinase superfamily protein): part of, IEA

Identifier: GO:0031431
Synonyms: DDK
Parent terms: is a nuclear protein-containing complex; is a serine/threonine protein kinase complex
